Organism: Danio rerio
Source: Gene Ontology annotations
Aspect: biological process
Evidence codes: IBA biological aspect of ancestor

Genes annotated directly (1):
- noc4l (nucleolar complex associated 4 homolog): involved in, IBA

GO term: endonucleolytic cleavage to generate mature 5'-end of SSU-rRNA from (SSU-rRNA, 5.8S rRNA, LSU-rRNA)
Endonucleolytic cleavage between the 5'-External Transcribed Spacer (5'-ETS) and the 5' end of the SSU-rRNA of a tricistronic rRNA transcript that contains the Small Subunit (SSU) rRNA, the 5.8S rRNA, and the Large Subunit (LSU) rRNA in that order from 5' to 3' along the primary transcript, to produce the mature end of the SSU-rRNA.
Identifier: GO:0000472
Parent terms: is a endonucleolytic cleavage of tricistronic rRNA transcript (SSU-rRNA, 5.8S rRNA, LSU-rRNA); is a rRNA 5'-end processing; part of maturation of SSU-rRNA from tricistronic rRNA transcript (SSU-rRNA, 5.8S rRNA, LSU-rRNA)
